Phenotype: Tigroid fundus
Species: Homo sapiens
Database: Human Phenotype Ontology gene annotations
Description: Enhanced visibility of large choroidal vessels through the retinal pigment epithelium (RPE). This reticulated pattern is commonly observed on fundus examination and color fundus photography. Such hypopigmented areas alternate with hyperpigmented zones in a tigroid pattern. Fundus tessellation is often associated with myopia and choroidal thinning.
Identifier: HP:6001439
Synonyms: Fundus tesselation; Mosaic fundus; Tessellated fundus
Parent terms: is a Abnormal fundus morphology

Genes with this phenotype in their diseases (1):
- POMGNT1 (protein O-linked mannose N-acetylglucosaminyltransferase 1 (beta 1,2-)): retinitis pigmentosa 76 (OMIM:617123, 2/4)
